# Neutrophil, Lung, Non-small Cell Lung Cancer

Organism: Homo sapiens
Source: CellMarker 2.0
Tissue: Lung
Condition: Non-small Cell Lung Cancer

Marker genes (2):
- CEACAM8 (CEA cell adhesion molecule 8): reported as CD66b; experiment (PMID 27708229)
- FUT4 (fucosyltransferase 4): reported as CD15; experiment (PMID 32699134)

Cell Ontology: CL:0000775
Papers: Prognostic effect of intratumoral neutrophils across histological subtypes of non-small cell lung cancer. Oncotarget 2016 (PMID 27708229) | Spatial Density and Distribution of Tumor-Associated Macrophages Predict Survival in Non-Small Cell Lung Carcinoma. Cancer research 2020 (PMID 32699134)
